dorsal pancreatic duct of pancreas body
Mus musculus, Alliance of Genome Resources curated wild-type expression

Identifier: EMAPA:17505
Synonyms: dorsal pancreatic duct of body of pancreas
Parent terms: part of body of pancreas; part of dorsal pancreatic duct
Aspect: anatomical structure

Genes expressed here (2):
- Dll1 (delta like canonical Notch ligand 1): (TS23, RNA in situ) PMID:10842072
- Notch2 (notch 2): (TS23, RNA in situ) PMID:10842072
